microRNA set: TOMM70A
Species: Homo sapiens
Database: miEAA, NPInter precursor

microRNAs (1):
- hsa-mir-451a
